GO term: proline-tRNA ligase activity
Species: Homo sapiens
Database: Gene Ontology annotations
Description: Catalysis of the reaction: ATP + L-proline + tRNA(Pro) = AMP + diphosphate + L-prolyl-tRNA(Pro).
Identifier: GO:0004827
Synonyms: prolyl-tRNA synthetase activity
Parent terms: is a aminoacyl-tRNA ligase activity
Aspect: molecular function
Evidence codes: EXP inferred from experiment; IBA biological aspect of ancestor; IDA direct assay; IEA electronic annotation; NAS non-traceable author statement; TAS traceable author statement

Genes annotated directly (2):
- EPRS1 (glutamyl-prolyl-tRNA synthetase 1): enables, EXP PMID:23263184; IDA PMID:24100331; EXP PMID:29576217; EXP PMID:37212275; 3 more
- PARS2 (prolyl-tRNA synthetase 2, mitochondrial): enables, IEA; IBA

Complexes and other annotated entities (1):
- Multiaminoacyl-tRNA synthetase complex: enables, NAS PMID:32644155
